# neurohypophyseal hormone activity

Organism: Danio rerio
Source: Gene Ontology annotations
Aspect: molecular function
Evidence codes: IDA direct assay; IEA electronic annotation

The action characteristic of a neurohypophyseal hormone, any of a family of structurally and functionally related nonapeptides that are synthesized as part of a larger precursor molecule comprising a signal peptide, the nonapeptide hormone, and a neurophysin.

Genes annotated directly (1):
- oxt (oxytocin): enables, IDA PMID:35279678; IDA (part of behavioral fear response) PMID:36952426; IEA

Identifier: GO:0005185
Synonyms: neurohypophysial hormone activity
Parent terms: is a neuropeptide hormone activity
